# THUMPD3

Organism: Homo sapiens
Source: miEAA, NPInter mature

microRNAs (34):
hsa-miR-125b-5p hsa-miR-1284 hsa-miR-129-2-3p hsa-miR-133a-3p hsa-miR-133b hsa-miR-144-3p hsa-miR-148a-3p hsa-miR-15a-3p hsa-miR-16-1-3p hsa-miR-18a-3p hsa-miR-19a-3p hsa-miR-19b-1-5p hsa-miR-19b-2-5p hsa-miR-2117 hsa-miR-212-5p hsa-miR-223-3p hsa-miR-297 hsa-miR-3118 hsa-miR-3163 hsa-miR-3168 hsa-miR-380-3p hsa-miR-4273 hsa-miR-4290 hsa-miR-4293 hsa-miR-431-5p
hsa-miR-4325 hsa-miR-507 hsa-miR-514a-3p hsa-miR-514b-3p hsa-miR-524-3p hsa-miR-557 hsa-miR-615-3p hsa-miR-6835-3p hsa-miR-93-3p
